Organism: Rattus norvegicus
Source: miEAA, GO Annotations indirect mature

microRNAs (2):
rno-miR-124-3p, rno-miR-29b-3p

microRNA set: myelin sheath abaxonal region (GO:0035748)
